Relations of Homo sapiens PDE10A in curated interaction databases, through Pathway Commons

PDE10A interacts with APEX1 (BIND) [PMID 15674341]; ATF2 (BIND) [PMID 15546613]; CASP3 (HPRD) [PMID 11602184]; CSN1S1 (IntAct/BioGRID) [PMID 28514442, 33961781]; CTNNB1 (BIND) [PMID 15735679]; DDX5 (BIND) [PMID 15660129]; E2F1 (BIND) [PMID 11799066, 11799067]; E2F4 (BIND) [PMID 11799066, 11799067, 15525513, 15782160]; EP300 (BIND) [PMID 11314031]; H4C1 (BIND) [PMID 15688035]; H4C11 (BIND) [PMID 15688035]; H4C12 (BIND) [PMID 15688035]; H4C13 (BIND) [PMID 15688035]; H4C14 (BIND) [PMID 15688035]; H4C15 (BIND) [PMID 15688035]; H4C16 (BIND) [PMID 15688035]; H4C2 (BIND) [PMID 15688035]; H4C3 (BIND) [PMID 15688035]; H4C4 (BIND) [PMID 15688035]; H4C5 (BIND) [PMID 15688035]; H4C6 (BIND) [PMID 15688035]; H4C8 (BIND) [PMID 15688035]; H4C9 (BIND) [PMID 15688035]; HDAC1 (BIND) [PMID 15674334]; HNRNPL (BioGRID) [PMID 28611215].
PDE10A interacts with JUN (BIND) [PMID 15546613]; KDM5A (BIND) [PMID 15949438]; MED1 (BIND) [PMID 15989967]; MED21 (BIND) [PMID 15989967]; MITF (BIND) [PMID 15716956]; MYC (BIND) [PMID 15856024]; PAX3 (BIND) [PMID 15688035]; POLR2A (BIND) [PMID 15899964]; POLRMT (BIND) [PMID 16079853]; RB1 (BIND) [PMID 15716956, 15949438]; RBL2 (BIND) [PMID 15525513, 15949438]; RHOBTB1 (BIND) [PMID 15949438]; SMARCA4 (BIND) [PMID 15780937]; SP1 (BIND) [PMID 11314031, 15674334]; SP3 (BIND) [PMID 11314031]; TAF1 (BIND) [PMID 15899964]; TAF4B (BIND) [PMID 15601843]; TOP1 (BioGRID) [PMID 12549820]; TP53 (BIND) [PMID 15660129, 15674334, 15856012, 15989967, 16009130]; TP63 (BIND) [PMID 15856012]; TP73 (BIND) [PMID 15856012, 15893728]; WDR3 (IntAct/HPRD) [PMID 16169070]; ZBTB17 (BIND) [PMID 15856024, 16142238].